TGA9 (AT1G08320) (part 2 of 2)
Arabidopsis thaliana, AGRIS AtRegNet

DAP-seq targets, PMID 27203113, continued:
SBTI1.1, AT4G10150, AT5G61050, AT1G30475, AT2G18190, AT4G32480, AT5G66330, SHR, AT3G03550, AT5G46630, AT5G33050, AT5G37710, WRKY47, AT5G65340, RAS1, DEG12, emb2411, CRT1b, AT4G01730, ABI3, AT4G14720, AT1G62370, AT1G17450, TTL3, ZIF1,
AT3G44190, AT1G02210, AT5G55040, MIR842, CLPP4, AT1G51480, AT3G24230, AT1G11920, AT1G31240, NAC014, OSM34, HINT 2, AMT1;2, AOX1A, RUXF, AT1G61970, CB5-C, SCPL34, AT3G49070, CCR2, AT5G43211, AT4G26542, AT3G05980, AT1G56120, AT5G14370,
AT2G03740, NAC1, MUG7, GSTU19, AT5G53230, AT2G13125, TOZ, AT1G18780, AT2G42150, AT3G51930, AT4G07965, AT1G47410, AT2G25052, AT3G47610, AT5G60250, AT1G77960, RCA, FKD1, chx28, TBL5, AT3G45248, AT1G78865, AT1G09665, ARI11, AT1G11590,
PUM20, AT5G14530, AT1G54955, AT2G24360, CYP96A10, AT1G09483, AT2G31690, AT1G24140, ZFP2, AT1G44960, AT2G25380, NAP, ABCB9, BUD2, AKN2, AT1G59885, AT4G06750, AT3G28310, AT1G69570, MIR426, AT3G61270, AER, AT3G25290, CAX3, MYB84,
AT1G17500, SPHK1, BEE1, AT5G61340, AGC2-1, AS1, AT5G39570, AT1G21738, STM, SK32, LSU3, AT3G13700, CLC-C, TRM17, CRK41, AT1G64830, RGA1, AT5G09225, AT3G22235, TTN8, ESR1, ECP63, AT1G42816, AT1G49260, AT1G69110,
AT3G17640, LpxB, AT1G73850, AT4G01455, DIN9, APRR2, GT13, AT5G17730, AT4G37030, AT4G29640, EXPA1, KDTA, ANK1, SYP21, ABCC8, AT4G35670, bZIP3, AT1G05660, AT1G12451, FUS3, AT4G35610, AT2G10540, OFP10, GLR2.7, AT4G11375,
AT5G65535, AT1G20500, AT1G63240, AT5G25080, AT5G64970, IAA6, DAR2, AT1G61370, CIP4.1, AT2G21840, AT2G47640, OLEO3, NHX8, GTA2, AT2G40130, AT3G11110, RKL1, AT5G54148, AT1G09660, AT1G68810, AT1G22750, CBF4, ACA10, AT1G26090, AT4G17310,
AT5G05220, 4CL2, MRPL11, AT1G10095, PSK6, PIL6, MYB116, RHD1, ACDO1, PYL4, SPPL4, AT2G28680, URE, AT2G37610, AT2G31670, STY17, MEE18, AT4G10070, AT3G51670, AT1G59740, AT5G36930, CYP706A7, CYP81D11, MPK20, MOM,
AT4G29110, AT5G05790, AT2G36030, AT1G77405, MGDC, RABG3B, AT2G28480, AT1G15120, WRKY28, AT5G18940, MYB121, AT4G17620, AT4G37420, AT2G10530, HEC3, AT4G31330, ATERDJ3B, AT1G52720, ADPG1, RALFL32, BES1, AT5G46915, AGL95, AT1G72800, AT2G41410,
RHA1A, AT2G06950, CXE12, AT3G58640, TOM20-4, AT3G29781, AT4G04580, AT1G25400, AT3G14205, AT3G19895, LSU2, AT5G58620, MYB4R1, WRKY48, NCED5, AT5G18140, AT5G33402, AT5G38197, AT1G36200, AT5G04730, AT4G17830, CYP704B1, AT5G44860, AT3G47980, CHX24,
SPHK2, ASP5, AT5G24580, AT3G13525, PYL6, AT1G03140, AT5G02520, AtATG18a, NAC004, CDS1, PRN, BBX12, AT5G65100, AT5G16900, AT2G21235, AT1G22900, AtVEX1, AT5G16140, ATAF1, CCoAOMT1, AT4G35720, AT5G35910, AT3G05220, AT1G61260, RUP1,
PRXR1, AT5G64550, AT1G02810, AT3G20898, PERK5, AT2G22880, AT1G73885, AT5G02530, AT2G07000, MFP2, MIR862, AT3G54510, AlaAT1, AT3G60200, AT1G51910, BHLH32, WRKY11, MAPKKK18, YSL2, AT4G15270, ADF5, AGP5, ECA4, RPF1, AT2G12730,
AT1G16670, SMC2, SURF1, CLE27, AT1G47946, AT1G79710, HDG12, AT4G17565, AT4G16810, ORP1C, AT5G02090, EXPA14, AT4G34930, AT5G17440, AT3G62580, AHL19, BAS1, AT1G67930, AT4G30900, NET1B, AT2G47890, AT5G32471, AT3G51750, MYB22, SWEETIE,
AT3G15830, AT2G46940, AT5G66607, DEG3, HA9, bZIP42, AT5G54860, DJ1A, AT3G45638, AT5G38570, AT3G27809, ZYP1b, mMDH2, CIPK15, AT5G38200, p24delta5, DIN2, ARR4, AT1G15130, AT1G76010, PABN1, WAG1, EMB2219, AT1G03910, AT1G80630,
AT5G41400, ATSYTF, DELTA-VPE, AT1G02020, PSBR, AT5G18350, AT5G59230, AT1G22110, 4CL1, AT2G29770, CRT1a, AT3G21390, CHR4, AT5G55180, AT4G10480, AT5G25280, PTAC6, AT3G32405, DIC2, RFL1, AT2G46630, AT5G54040, NSP1, AT3G11560, SPK1,
AT4G28815, AT5G10980, AT5G28635, ATZW10, AT-HF, RECQSIM, AT1G19210, NAC047, PME3, FOLB2, GH9A4, XTH28, AT1G21670, MIR168b, ZF2, AT1G59790, SDD1, HISN5B, AT3G59130, AT5G19350, AT3G27330, AT3G11100, NQR, AT2G20320, AT4G36560,
RTFL9, AT4G03010, AT1G80720, AT4G36000, CYP702A5, AT5G17073, PAP13, AT3G62422, AT2G10260, BAP1, ARGOS, DAR7, AT1G20132, CIPK23, AT3G25610, NIMIN-2, AT1G33420, AT5G47455, AT1G67510, AT4G26950, AT3G30733, AT4G01860, AT4G00170, AT2G36571, HUA2,
AT1G60010, AT1G76250, PSY1, AT2G38010, RLP31, AT4G29100, BPM1, LBD11, AT5G67130, LLG3, AT1G35380, ROPGEF6, AT2G21340, APR1, AT4G21240, AT1G73570, GNC, MEE38, AT1G09820, CYP86A8, AT5G13260, DCL2, MIOX2, AT3G18060, AT5G55950,
AT2G01540, GEA6, OCP3, AT1G63480, AT4G33040, SPPA, DEK1, AT1G61890, AT1G35210, AT1G22080, ADK, AT3G60150, AT1G23440, AT5G03230, AT5G23100, AT4G05500, AT4G01140, ERF10, AT5G28928, GSTU21, PARP1, GH9B13, AT2G26790, AT1G75388, AT3G03180,
AT5G10340, AT4G01516, AT5G64480, AT1G29120, AT5G18340, LEA, CST, AT2G43255, AT4G36500, emb2004, AT1G32030, CRK3, AT1G35320, AT5G61997, AT5G09280, AT2G40910, AT1G02681, EC1.1, GATA5, AT1G67820, GH3.3, AT4G27900, AT4G10540, AT3G18950, ROPGEF7,
CYP81D5, AT4G36550, OBP4, AT2G15240, AT4G14900, AT5G11960, AT1G70030, XCP1, AT3G04130, AT1G33820, LURP1, AT2G28940, AT2G16586, GRP3S, AT1G31150, SIZ1, AT1G02670, AT5G41900, TPS10, AT3G27886, AT2G41130, ATRER1C1, CBL5, AT1G18335, AT3G17940,
PIN4, ABIL1, MGL, AT2G20060, AT5G46115, AT3G29033, AT3G10910, CYP81K2, AT5G35425, NPR4, AT5G37460, PDIL2-3, AT1G26130, AP4.3A, AT3G33058, GolS1, BTI1, AT1G14490, AT3G27360, AT1G70010, AT5G09720, MYB7, AT4G28330, COI1, AT5G52430,
AT4G18820, TRM5, AT1G78410, NEK6, AT3G28430, FPS2, AT1G09800, PS1, ATCTH, AT1G64560, AT2G33260, AT3G29638, AT4G30490, MAPKKK6, RLT2, MKK5, ABCB6, AT1G78010, AT4G02450, TAS3, MEE34, SLY2, AT2G07590, AT5G51190, PDIL1-1,
AT4G16447, AT4G06534, AT5G23950, AT3G62990, AT5G45690, ARF10, AT1G03670, LCV2, RAB1A, AT4G28570, GH3.1, AT3G49140, AT1G32970, GS1, MCM2, RMA2, PGSIP5, AT5G03285, AT5G54540, AT5G33410, TPR2, GSL11, AT3G05260, AT3G45040, AT2G06070,
STY8, AT5G44020, AT1G58230, AT3G55680, AT1G80610, AT5G51500, AT2G40530, CIPK25, TOM40, AT5G16350, AT1G23980, NDT1, AT5G11070, FLP, NF-YB7, AT5G61200, ftsh3, AT1G16770, SPPL2, AT5G40290, CTF7, AT1G26180, AT4G02740, AT1G48700, SYP122,
AT3G44160, AtS40-3, LBD31, AT1G75730, AT3G58830, AGC1.5, AT3G16560, OCT4, GAMMA CAL2, AT1G22810, AT1G11608, CYP71B22, AT5G04500, AT4G35905, SQE6, AGT2, AT2G14455, MYB90, AT3G60790, NAC061, AT5G24206, AT3G02120, AT1G34420, AT1G47670, BRXL4,
AT2G02610, AT4G13530, ARG1, AT4G39756, LBA1, MIOX4, AT3G28040, VEL1, AT1G22170, AT5G15220, RLP1, AT2G22145, AT2G30150, ARAD2, ABCG29, COL4, MYB86, PDH-E1 BETA, SHP1, BIP2, NAC089, AT3G01570, ADT4, APK1A, SETH1,
AT3G01170, AT4G04245, AT3G09730, NRT2.6, PPa2, MCCA, TOC1, AT2G04047, AT5G24490, AT1G55590, AT5G14980, AT4G34588, AT1G63860, AT2G24140, MYB3R-3, AT2G29780, AT1G10380, AT1G75590, AT2G19806, ZIP6, AT3G29153, BXL3, HDA15, UMAMIT20, AT4G04426,
AT5G17070, AT4G33145, MIR416, AT5G44760, AT3G22104, AT4G37480, AT5G51670, AT5G28235, AT3G60245, AGP27, ERF12, AT2G43500, NF-YA1, AT3G28350, FEY, RD28, AT1G35180, AT3G60164, AT2G31080, SYP43, BGLU17, AT5G32470, AT5G50175, AT4G27652, AT5G27870,
ARD3, AT5G51110, AT1G53610, AT3G25715, AT5G49990, AT1G67340, AT4G29000, ULI3, GATA19, IBM1, PRPL28, AT2G41150, CHX21, ACA2, AT2G36261, AT1G06710, MIR156e, AT3G54570, EID1, PMAT1, AT5G37980, AT2G12470, AT1G63295, AT5G45200, AT1G71980,
AT1G12720, AT4G22592, AT4G37705, AT5G03310, UK/UPRT1, HVA22C, AT1G77855, NAC046, IQD18, AT1G53025, VHA-A3, AT2G13080, TPP, ATL63, CYCA1;1, AT4G14460, NERD, AT5G41580, LBD20, UGT73B1, PUP5, GSTU11, PATL1, AT2G27420, AT3G60670,
AT2G07505, AT1G49840, AT1G33760, CCD1, AT1G25550, CIL, ABCI21, AT3G47370, HCEF1, AT3G51760, SAC9, AT2G44925, NST1, AT1G77932, AT4G19570, PERK14, AT3G53390, UNE5, AT5G05230, MRE11, TSO1, BASL, NRP2, CYP79C2, AT4G14622,
APA1, AT3G06870, BIP1, AT4G33980, AT2G16980, AT4G35980, AT3G59020, AT4G28800, AT1G08735, PCNA1, AT3G18050, STV1, DUF6, AT1G68390, RFC3, AT5G49370, AT5G66860, AT1G22490, TET3, UGT76C2, AT3G16280, ASPGB1, AT5G52547, MIR158a, AT2G04740,
WRKY65, HMA5, AT2G16670, AT3G63020, AT2G33490, TTL1, AT2G39415, AT5G27920, AT2G01023, PRS, CMPG1, ZW9, AT2G18480, AT3G10020, AT2G20250, OFP6, ABCA3, AT4G10940, AT3G23700, CSLC6, MYB119, LYK4, UGT73B3, MS1, AT2G36200,
hemb2, AT1G63750, AT3G29075, ERF2, LCR66, AT3G03790, AAT, WRKY53, MYB112, FNR2, UBC6, APK2B, AT1G69610, AT4G12115, FLC, UGT73B5, LNG1, AT3G01310, LIF2, XBAT35, ATK1, AT5G05250, AT3G11325, AT2G16540, ANAC087,
PTR3, P40, AT3G09010, AT3G24510, AT5G17760, AT2G19940, HB22, AT2G12462, AT5G63300, HMA2, AT2G39430, AT1G49500, AT1G52000, EMB2271, AT3G56275, AT5G04310, UMAMIT19, AT4G29030, AT4G16745, HDG8, AT3G06210, AT2G17723, VSP2, AT3G61750, AT5G51310,
AT1G33785, AT1G77220, TK1a, AT5G52220, AT3G49200, AT1G78280, CNGC16, AT5G36200, AT5G44410, 4CL5, AT2G21905, AT2G40430, ABC4, AT1G64530, LOG5, AT2G16760, AT5G24810, AT3G08780, AT2G26850, AT1G35840, AT3G22845, RANBP1, AT1G42530, AT5G15120, AT5G54980,
AT5G47590, PIP5K2, SVL1, AT1G11320, CYP71A13, AT5G05282, LBD37, MIR172b, SBE2.1, CP5, AT2G22320, AT1G11670, LBD1, AT1G26200, AT2G44581, OLEO1, AT1G32780, AT5G65925, PSB28, AT3G33109, AT1G79160, AT1G71840, AT3G27520, AT5G66480, EDR2,
HGO, FUS6, AT2G37220, AT3G16840, APG10, AT5G14120, AT4G00870, AT3G12130, AT2G27180, AT1G47860, AT5G67411, AT1G48100, AT2G25770, PFI, AT5G08440, AT1G23040, AT5G18320, LUP1, CCT2, AT4G16640, AT3G42806, AT1G76070, ERF4, AT3G13594, MYB111,
AT3G02710, MYB105, CNI1, AT5G47830, AT4G35270, AT2G44000, AT2G04840, AT2G38680, AT1G13370, AT2G14760, IQD25, AT1G08440, AT1G26762, AT3G06840, NIA1, AT2G46170, AT1G03270, JAL31, AT5G44255, AT3G21810, RHL41, AT5G19110, AT3G21460, AT1G73860, OFP8,
XT1, AT3G08570, CAF1, AT1G15890, AT3G27831, AT1G68470, AT3G55020, BBX14, DGK7, AT1G22767, AT4G12915, MIZ1, AT3G17070, AT5G14011, PRA1.A3, AT4G30260, AT1G76360, HSP90.1, UBP19, AT1G67875, AT3G22700, AT1G52360, CRU2, AT5G03320, AT4G24100,
AGL46, AT1G19030, PC1, AT4G19970, AT2G31740, AT2G16955, AT1G35220, AT1G65032, AT1G06010, AT3G26470, CPSF160, AT4G26980, DCP5-L, AT3G43740, AT5G23400, EXO70H1, YUC5, EDA31, BGLU4, EXO70H8, AT4G10810, AT2G17695, AT5G02025, AT5G45850, TPPC,
AT2G17500, UMAMIT15, GLR2.2, AT3G61035, AT1G54700, AT3G59150, GSTU7, AT4G18255, AT1G62480, ERF-1, AT2G23060, SRO2, AT1G29195, AT4G36600, AT1G08890, AT2G39000, AT5G23405, IAA8, AT5G35735, AT3G29639, VAP27-1, AT5G51390, AT4G22170, AT2G25120, AT2G28810,
ERF104, AT5G17700, AT2G39210, MIR167c, AT4G34180, GPP1, PLP9, AT3G50800, AT4G26450, LAC13, AT3G15480, SKIP5, AT3G50860, CZF1, AT3G20820, DEAR2, QWRF2, SAR3, AT2G47740, NUA, AT4G07810, AT3G31320, DHAR2, AT5G64180, AT4G15955,
AT1G75490, AT4G35370, RIBA2, AT1G80440, CPD, AT1G44740, AT3G42580, OPCL1, AT5G57655, STP2, AT5G59130, AT3G24180, AT3G25600, ATCSLA15, arpc2b, MGH3, LACS3, ATSRL1, AT1G67450, IWS1, AT1G43070, NPY3, SIRANBP, XIP1, AT5G63520,
AT4G33905, TDT, AT5G45880, PROPEP6, CHAT, AT3G51020, AT2G15320, DRT100, DEP, AT1G23390, RAB1C, ACR1, XRN2, CYP86A2, AT4G06684, AT5G26160, AT2G17930, AT5G50910, CYP71A16, PP2-A1, NIP2, AT2G24230, PP2-B15, AT5G03990, ATATH8,
NAC075, AT2G18830, AT4G11190, AT5G27690, AT4G02320, AT1G79470, AT5G58100, PSRP3/1, SESA2, AT3G53960, AT3G59270, NFU1, AT5G31770, AT3G13600, THFS, RSL4, AT1G79420, BRI1, RCI3, AT1G63850, AT5G41060, AT5G01210, RDR2, AT2G15740, FZL,
CCR1, SCRL7, AT1G73050, cPT6, ABCG38, MIR169i, THA1, ZIP7, AT3G51350, SMO1-2, AT5G05550, AT2G28660, AT2G28200, HK3, AT1G07280, AT3G33103, AT1G03240, CLC-B, AT4G22630, AT1G30430, TAS1B, PSAE-1, AT2G33350, AT5G56800, CNX2,
CBF2, AT3G19920, ABCG35, AT2G42955, RLP26, EXO70H4, RAP2.10, SDR3, ATS, ADAP, AT5G66740, UMAMIT35, PNC2, AT5G26290, DJ1F, AT2G07180, SPT, AT4G24530, AT2G31520, AT3G26240, AT3G52765, AT5G66780, GMI1, AT5G02811, CSR1,
AT4G38310, AT4G12790, IDD4, AT1G02540, AT1G64405, GLR1.3, AT1G78910, AT2G42760, PTAC12, AP3, CYS1, URH1, AT5G16980, CEP1, MSL3, AT3G20010, MYB49, AT5G11930, AT1G66110, TBL37, AT4G02300, AMY3, AT3G45530, MYB23, LBD21,
AT3G28790, TPR7, AT1G07030, HSFB3, LBD18, AT3G50850, AT5G28675, AT3G26265, AT2G41790, RBR1, AT3G03280, AT3G42174, CUC3, AT1G05805, CAT1, AT2G25605, AT4G23530, AT2G45040, NPC2, AT2G15020, AT1G33430, AT2G47680, PEX12, AT5G57500, AT1G49990,
AT4G18000, AT5G24065, scpl29, CYCP1;1, AT3G23760, AT1G73950, AT4G00752, AT1G18265, ARR9, AT5G50050, DGK2, AT5G49100, XYL1, AT1G74240, AT1G49960, AT1G68200, AT5G66260, ATK2, AT1G09710, AT1G15240, AT1G66480, AT1G07920, AT5G42092, UMAMIT17, NAC032,
CCT, EXL5, GLP6, MEF22, AT2G39170, AT1G50450, IAA16, SUT2, MAN2, MYB5, AT5G46010, AT4G26130, AG, AT3G04320, AT5G66053, AT5G66815, EC1.3, AT3G27540, AT1G65920, AT2G38380, AT2G40400, MIR396b, AT5G31923, AT4G02370, AMT1;3,
ACS5, AT2G21430, HB28, AT1G06070, AT3G44610, BOR4, PEL3, AT5G54865, AT5G25320, NAC042, AT1G35400, LOX6, CES, AT3G25727, AT4G33550, CEN2, ATS9, FLA18, AT5G05598, SDH2-3, AT5G39970, ELF9, AT5G46874, AT4G39880, APG8A,
XRCC4, AT1G71970, AT4G25620, AT3G58320, AUG5, FH8, scpl25, AT5G37690, AT1G73210, HBT, MNS2, RLP16, AT2G29260, GRP2, AT5G54700, AT5G51490, AT1G07500, AT1G56710, NPR3, AT3G33169, RBOHD, AT2G32795, EMB2423, AT5G54760, CCP2,
AT3G28370, CYP77B1, RLP3, ORP3B, TPK4, AT3G03400, AT5G09800, IDD12, AT4G15620, AT4G36820, AT5G01050, SUO, RAV1, AT5G43020, GR-RBP1, AT5G49440, AT5G65130, AT1G17200, AT4G36850, CYP76C1, AT1G23074, AT3G54400, AT5G49525, SWEET1, AT5G27880,
AT3G43050, GLR2.4, AT2G27460, AT4G12980, AT3G44770, YUC6, AT2G03250, MMP, AT3G10185, AT1G22330, AT2G06500, SPS1, AT3G11825, VAB1, AT2G35810, PCME, TUF, HD2B, AT1G80850, AT1G80580, AT4G08550, NRT2.2, AT2G17050, AT1G75870, DRB2,
EMB3120, AT5G26775, CYP735A1, FAP1, AT4G02830, AT2G13440, CLE8, AT5G63190, AT2G21960, AT1G04000, TBP1, AT3G46960, AT1G53660, WIN1, CYP78A8, AT1G78915, CRR22, CKX5, ATLP-1, AT1G21830, AT5G64910, ETFQO, emb1187, AT1G74830, CORI3,
AT3G48940, AT3G29230, AT5G13760, PLA-I{beta]2, UND, AT4G23680, UGT73B4, AT1G36925, AT1G20970, BEL1, AT3G12880, AT2G15630, HOG1, RH8, AT3G13500, EBP, AT3G15520, TGG1, AT4G22190, AT4G28170, ABCI19, VTE5, AT5G44440, NAKR3, MEE3,
AT4G20760, AT4G08455, PIRL8, AT5G37440, TK1b, AT1G01250, AT1G52050, AT4G37830, YUC8, AT5G44400, AT2G43890, MYB70, AT4G26095, AT4G31510, AT3G26260, CYP71A28, PFK2, HSL1, AT5G35777, GATA11, PRR3, AT3G42472, AT4G16750, AT5G18310, AT2G34510,
AT3G61260, AT5G03400, AT4G19452, AT1G32172, UNE11, AT4G03920, AT5G03000, DVL21, ARP8, AAH, AT2G27310, AT2G39790, AT2G27389, NAC048, AT5G17750, AT3G01850, AT4G16870, AT5G05330, AT3G59415, ELIP1, AT5G64552, AT4G38810, AT5G16700, AT3G43146, AT1G56270,
LHCB2.3, AT2G17115, SPS2, AT1G42620, ATMS1, BG1, CYP81F3, AT5G15000, COR27, AT1G17360, DRP4B, AT4G11350, KELP, PLL2, AT1G55220, FH6, AT4G05550, AT2G44030, AT5G01200, WAVH1, AT1G22060, CYP89A5, XPB2, CBL2, AT1G48400,
AT1G65250, KT1, GALS3, AGO4, AT4G07931, AT2G29800, NIMIN1, AT1G07210, AT3G06070, DOF4.7, AT2G04500, AT4G37895, AT2G22955, KING1, AT3G46420, AT1G05020, AT1G14120, AT1G68850, AT1G30280, NAC019, TPS14, AT2G40435, AT1G49405, GolS10, SLD2,
AT1G30473, AT1G69890, AT4G26680, AT3G48745, DIM1A, UBC23, AT3G29779, PUM21, GXMT1, SPIK, AT5G59700, MYB43, FLN2, TBL9, AT3G50665, AT2G36940, XTH30, EDA16, AT5G37350, SUC2, CYP71B24, AT3G23060, AT5G38195, AT4G33420, AT5G18540,
AT4G36010, AT2G45406, RAB28, PIN6, AT3G61690, AT5G65650, AT4G09920, AT1G10150, AT3G23900, ZF14, AT5G56690, AT1G48750, AT4G29520, AT5G02570, NCED2, GSTU25, AT2G29660, CBL1, AT1G72090, OFP7, ABCB28, AT2G36220, AT4G19760, AT5G47225, NAC3,
AT2G14180, AT1G27921, WRKY27, AT1G60990, AT2G44290, DSPTP1, CCB3, AT5G38314, ZF1, AT5G55135, AT5G41850, APR3, AT3G52957, AT1G46552, AT5G25290, GTE2, SESA5, KNAT3, AT3G54200, AGL20, AT5G56975, AT5G28240, AT5G26060, AT1G60380, GATA10,
AT4G14020, ALDH3F1, AT5G35698, CYCD3;3, SERAT2;1, RTFL17, AT5G67200, AT1G55410, AT2G31940, ABCA7, pPLAIIIbeta, ATS3, NAGK, NRT2:1, MIR406, AT2G06822, ETC1, NPG1, AT4G17800, AT1G77340, AT3G52630, MGT7, AT1G36225, AT5G03350, AT1G78110,
AT1G09200, AT1G31760, EXGT-A3, BETAG4, AT4G16380, AT1G17615, AT4G19130, AT5G54520, AT2G01990, ACA8, AT5G26114, RLP7, AT5G58750, AT1G65845, AT3G60860, AT3G15180, AT2G20560, AT4G00893, AT1G24580, AT1G14600, HB32, PYE, AT2G33160, AT3G23530, AT3G50370,
AT5G54910, AT3G11280, AT5G45650, AT2G04395, AT3G13223, AT1G28080, AT4G05380, AT5G08230, DOF4.5, AT3G42353, CKX4, AT4G02940, GSL09, CYP78A10, WIP2, AT2G31005, AT3G14880, CEJ1, LSH9, WRKY13, SPL8, AT5G40460, CLE3, AT5G21130, AHL20,
GA2OX8, AT1G24530, AT3G12685, AT3G03680, AT2G22805, ABCG26, AT4G08330, AT1G66345, RPA70C, PAP3, AT3G23080, AT2G35880, AT4G38330, AT1G17970, PIP, NRT2.4, RAP74, GLT1, AT4G38552, PG2, OPT9, TCP4, GALK, TLL1, AT2G26780,
AT1G48820, MYB61, AT5G04270, MYB107, NAC012, DAZ2, AT5G11990, AT2G44280, AT5G22210, BRU6, CYP706A3, AT5G14730, AT2G13272, SDHAF2, AT1G63206, AT1G04700, AT3G23245, MIR164a, EXLB1, EMB2766, AT5G07090, EMB2771, CYP705A20, AT3G47920, ATK3,
SBT3.3, ERF15, AT5G31821, AT1G21680, HB16, PHV, AT1G48580, AT5G13250, AT1G11800, KCS2, AT3G61820, AT1G69910, ACAT2, IQD1, AT4G16330, XTH33, MAX2, ABCG25, AT5G52740, GolS6, AT1G20030, MYB99, AT4G20830, CYP96A15, CAM3,
AT1G21140, UCN, NRPA1, PERK1, AT5G28300, AT5G53850, AT1G72820, AT5G41460, AT1G76240, CNGC3, CBSX4, RTFL8, AT3G14170, AT2G14370, AT1G60095, AMT2, HK5, ORA59, MEE15, AT4G26255, AT5G64980, AT1G42430, AT5G29020, IQD5, AT1G79170,
AT1G28135, PID, PRR1, 4CL3, AT4G24160, AT2G36920, AT1G48960, AT1G32460, AT4G00905, AT1G33550, UVH3, TPK1, BRXL1, AT5G27902, AT5G10320, DGD1, AT1G12340, PRR5, GSTU22, RDUF1, ATS1, AT2G46995, AT3G29792, AT3G54190, AT1G72230,
TCP24, AT5G05280, AT5G39490, YSL1, AT1G18773, AT2G13118, TCP3, FUS5, AT5G46025, AT1G66190, PKR2, AT3G22410, SLD1, HDA9, KCS3, NF-YB8, AT1G66810, NAMT1, AT5G48830, AT5G53490, INDH, AT5G60142, AT4G05040, RTM2, ELF5A-1,
RECQ4A, RLK, PRA7
